Organism: Mus musculus
Source: miEAA, GO Annotations indirect mature

microRNAs (15):
- mmu-miR-29a-3p
- mmu-miR-1195
- mmu-miR-34a-5p
- mmu-miR-301b-3p
- mmu-miR-335-3p
- mmu-miR-345-3p
- mmu-miR-201-5p
- mmu-miR-546
- mmu-miR-3089-5p
- mmu-miR-713
- mmu-miR-1941-5p
- mmu-miR-3090-3p
- mmu-miR-223-3p
- mmu-miR-19b-3p
- mmu-miR-30e-5p

microRNA set: amyloid-beta clearance by cellular catabolic process (GO:0150094)
